Organism: Homo sapiens
Source: Harmonizome dataset JASPAR Predicted Human Transcription Factor Targets 2025
Set type: transcription factor
Association: target gene-transcription factor associations predicted using known transcription factor binding site motifs
Measurement: association by computational motif search

Genes (2499):
H4C15, H3C7, TUBGCP2, IFNAR1, OR4F17, LINC02762, TFPI, CYP3A7-CYP3A51P, CRIPTO3, BCL11B, ALG10B, ANKS4B, STAT1, FBXO25, PRSS58, SMR3A, MPP2, SULT1C4, NOD2, MXRA8, NDUFA5, PCDH10, CT45A8, BTN2A2, PDHX,
GNG11, GNPDA1, FMO4, TP53RK, ACKR4, HMSD, ARID1B, C4BPA, OR4L1, ZNF521, PRRG4, RGS1, LY6E, PCDHGB3, SELENOP, COPS3, H3C13, BUB1B-PAK6, STK24, MAGED2, DEUP1, TAF11L14, NFIA, RHOF, CPAMD8,
CT45A10, SERPINA9, ZFP42, TUBB, MPZ, PAPPA, EBF1, SPINK13, PGA3, QPCT, FGF13, MAN2A2, OR5M3, MMP7, LIPM, CALCRL, TLR8, ZP2, TG, CDH19, ISY1-RAB43, GLYATL1B, VWA2, TFAP2D, CFAP300,
OR12D2, UBAP1L, TCEAL7, DMTF1, LPXN, HLA-DQB2, PDE4DIP, FXYD6-FXYD2, ZFX, POU2AF2, STK31, COL3A1, SLC23A1, LCE1F, ALDH6A1, OR5P3, SH3BGRL, OR51M1, RNF141, PRPS1L1, KBTBD3, ZNF574, DIDO1, BBIP1, MRPL30,
CDH13, TRMT6, PTPRQ, OR4D10, DSPP, KCNK2, IMPG2, SRSF5, KRTAP9-8, MASTL, TCEAL6, SH3D19, SCGB3A2, ZNF212, USP30, MINK1, PCDHA3, H2AC4, OR2M3, OR4P4, EFCAB8, RPP30, RNF212B, CALHM5, HEPACAM2,
FBN2, DAAM2, ASF1B, GDNF, FAM110A, CHST4, KCMF1, METTL4, NDC80, IL25, KHDRBS1, CNIH1, PDE7B, STPG4, MTMR11, EIF3F, MRPL42, KLRK1, TARS1, EFCAB13, CSTA, HTR3B, H2AC11, PSD4, ARFIP1,
PGA4, PGA5, BIRC3, DEFA4, STK38, RBMXL2, DEFB105A, TRPS1, SMOX, REXO2, AREG, PHLPP1, UBN1, PABIR2, ZRANB2, CNOT2, KRTAP5-10, POC5, SENP8, GALNT3, HSPB2, SHOC2, MMP12, ZIM3, ARAF,
TOGARAM1, HEATR5B, GPATCH11, KCNH8, MRPL32, RMDN2, CD69, CHRM5, OR1Q1, TERB2, PLPP6, PCDHB11, LRRC37A3, CHGA, OR51I1, CALB1, IER5, RNLS, NBDY, SCYGR4, GNL3, AHSP, POLR1B, KRTAP22-2, OLFML1,
MSANTD3, BMX, EBLN1, KRTAP9-1, MKRN3, H2BC4, TEX19, CLASP1, ALAS2, CA3, EOGT, PPP1CB, XKR3, TMC1, TIGAR, CMKLR1, KIFC1, OR13H1, CARD18, KRTAP6-1, KRTAP9-4, DDX39B, VSIG1, ATAT1, ZNF484,
OR4K1, REPIN1, KRT12, OR4F3, ASB9, TAC1, COL4A2, CPE, GNAI2, KRTAP5-2, LRRTM1, HTR3E, VIPR1, SPINK9, NOX3, STRADB, DDX59-AS1, POLR2K, CCDC91, NDNF, IGSF21, SSX5, KRTAP5-11, TMEM196, RORA,
ITGB8, IL36RN, NEGR1, CSNK1G2, XPC, PIK3R2, CRLF2, NRAS, C1QTNF7, NTRK3, CACNA1A, FTO, ZNF292, ZC3H4, ACOD1, KRTAP13-4, PNPLA3, CT45A7, CSNK2A2IP, FGFR1OP2, INTS13, DCUN1D4, OR6C1, OR2T35, UGT2A2,
SERPINI2, SPATS1, OR5B3, PLCD4, TAS2R20, CCDC141, ST8SIA1, LGALS3, OR51G2, LUZP4, OR6C76, ST18, SLC39A13-AS1, RELA, DEFA1B, DEFA1, PPP4R3B, PPT2, OR5K4, PRKAA1, ELP3, ANTXR1, SLC38A1, KRTAP9-3, DNAJC19,
PM20D1, RRP15, VPS54, POTEB3, LNX1, HAS2, PRPF38A, OR56B4, IL15, OR8H2, DYNC1I2, CR2, OR52I1, CRYGS, SESN1, CEP57L1, HRNR, SLC39A14, OR4K14, OR13A1, COL21A1, CSRNP3, TIRAP, SCML4, SRRM5,
GZMA, DDX56, TIA1, OR6A2, OR1J1, PLPPR2, CD200R1L, PTPRU, R3HCC1L, FBXO34, SSTR1, CLEC1B, CHMP4B, ENOX2, B9D2, PPAN-P2RY11, RBM15, PARD3, DDX53, PF4, PCDHA2, SCYGR2, PMF1-BGLAP, SPATA31A7, SPATA31A5,
SPICP3, RCOR3, PLRG1, CLEC4M, ST6GALNAC5, GRXCR2, FKBP1C, ARRDC4, GIMAP1, GIMAP1-GIMAP5, PABIR3, SOCS4, ANGPTL7, DEFB4A, ARMC3, DNAL4, TBX3, CCL8, NPRL3, DDR1, SLC26A11, PSMA2, FAM47C, KCNJ13, SPANXN4,
RRH, MS4A18, MYF5, ASB4, SARNP, OR10A6, XIRP2, HSD17B12, OR4C15, IQCF3, CYYR1, PCDHGB7, WDR5B, OR10C1, NDUFC1, SPATA31A1, CAMK1G, KCNT2, HEPH, NUBP2, AMY1B, OR2M5, ACR, METTL21C, SFSWAP,
SLAMF7, BPNT1, AOC3, AGPAT4, GRIK5, MKRN2OS, BRIP1, TAS2R40, HECTD2, OR1S1, TCP11X2, GOSR1, SOS1, ACBD5, ARB2A, OR11L1, PCDHB14, SPAG7, ANAPC5, IFI16, LIPI, OR2T2, PDE4D, ABCA6, OR52I2,
ZNF384, SF3B1, TXN2, CLRN1, LOC100996750, FABP9, SNPH, DEFB132, THSD4, LILRB1, PCDHA13, ENPP7, POF1B, MRPL44, ZNF548, NOTO, EHF, BBOX1, TBC1D19, CD4, JAM3, CYP2C18, OR1J4, PTPN14, PTMS,
KCTD17, RALYL, IFRD1, IFT122, OR1C1, OR6K2, CFAP73, TNIP3, IL17F, USP44, TRPC1, NFKBIZ, SRP14, LASP1, HYAL4, TBC1D3I, CD48, UBXN4, ELAC1, MITD1, TM2D3, LDLRAD4, STATH, PCDHB3, SIGLEC15,
MS4A7, MS4A14, FAM53A, ERAP2, CALM1, AHI1, BTG2, CHIA, CDC42EP3, SLC35F3, CASP12, MYH15, IGFL2, OR2A12, OPALIN, ATP2C1, LRRC19, CECR2, PIF1, OAT, RPL11, SPHK1, HMGN3, CACNA2D1, SP8,
SPTLC3, TMEM109, OR8G1, KRTAP9-2, ZC3H8, HOMEZ, RAB41, SPPL2A, MYL1, ZCCHC13, ADAM20, ZNF256, SEMA6A, ASB15, KRTAP9-7, MSANTD3-TMEFF1, POLH, ZFP14, CHL1, SUCNR1, ZNF772, S100B, DUSP21, DMAP1, KCNAB1,
ADPRS, USP20, OR7C2, KXD1, PYROXD1, DNAAF3, CNTN5, PDPK1, KRTAP20-1, GIMAP4, CMAS, ATE1, LCE7A, LDHD, PTPRZ1, P2RY6, HPR, OTX2, GSTO1, TRDN, PATL2, B2M, OR1D2, TANK, TRAF1,
CPSF7, SDHAF2, ARMS2, OTP, OR56B1, COMMD4, IRAG2, IL7, CTTNBP2NL, MRGPRX1, MAGEB16, EPB41L4A, RXFP3, POMZP3, CXCL2, AOX1, SYMPK, PRAME, TAB3, BROX, PCDHB15, CUL4A, SAFB2, BNIP1, RIPPLY1,
HAT1, GUCY2F, ZNF813, GHITM, MICU1, BHMT2, SPDL1, H2BC14, PCDHB5, TECTB, DUXB, KRTAP13-2, OR10A4, NTMT2, SNRPA1, DEFA3, OR8U3, SERPINF1, TET2, MYPN, ARMCX5, RGL4, GABRA6, PRH2, DEFB115,
EN1, FUT8, KRTAP9-9, CETP, HMGN5, CD200R1, EOMES, KPNA2, HAPLN4, MYO1A, HLA-B, OOSP2, OR10G4, CYSLTR2, PRAMEF8, SLC28A3, FAF2, SERPINB7, SYNPO2, ZNF197, TENT2, OR11H7, FZD6, DCAF1, RESP18,
LZIC, NMNAT1, LMO3, DBF4B, INTS10, THBS1, RAP1B, SNRNP48, POLRMT, VSTM2A, HDAC2, CLCA4, TM4SF1, ANKRD66, OR7D4, TMEM106A, SLC25A40, GSK3B, RPS6KC1, OR2T5, UNC13C, SPATA21, PNLIPRP3, OTOR, SVOPL,
MRLN, PCDHB10, SLC6A5, RREB1, BRMS1L, PCDHA9, COX15, TMSB15C, PARL, ITLN2, KRTAP20-2, STRIP2, TNFSF13B, LPAR6, CST7, CCDC152, TBCK, FAM216B, CBX8, ZNF691, VEPH1, UEVLD, MISFA, SSX2, SSX3,
HIPK1, OR10AC1, MRPL24, OR8G3, PBRM1, CABS1, MLLT10, GPR87, ZNF552, EOLA1, NDUFA12, OXA1L, OR13F1, BUB3, PCP4, ARHGAP19, ADTRP, TNFSF10, ACMSD, AGTR2, KRTAP5-7, FRMD6, PRRX2, CFAP251, WBP1L,
OR14K1, SHC1, GSTA4, ZMYND8, AKAP6, PCDHGB6, RRAD, MBTD1, KANSL1, CDK1, NFATC2, TBC1D14, KNOP1, IL22, TMED7-TICAM2, SPIRE2, OR1L1, NKX2-2, MCRS1, PRPF40B, OR2L13, TMEM94, OR1L6, RAD51AP1, PWWP3B,
KRT16, THOC2, TMEM181, ZNF213, PYM1, WTAP, SPTA1, AK7, NECTIN3, DCD, COX8C, HOXC6, ZFP91, OR6C70, IGF2BP1, C1D, MAGEB1, CENPS-CORT, PRSS16, SPATA7, TNFAIP1, IFT20, ZNF559-ZNF177, SRFBP1, TRIM64C,
NKAPL, ORMDL2, PCDHGC3, MAML1, LRRC39, NMUR2, DYRK2, GLS2, PNO1, TEX101, FILIP1, NELFE, STARD10, CXCL3, PANX3, UBE2NL, ZMIZ2, HNRNPF, COL6A3, RNF215, SSR4, RPS14, VN1R4, GZF1, DAW1,
SLC35G6, KIR2DS2, UTY, ARFGAP3, SLC22A5, SNX11, CACNA1D, ADH7, XCL1, SLC41A3, HMBOX1, INTS9, FAM20B, HIVEP1, SLC35B1, OR2M2, LPAR3, SMIM18, RPS27A, KIFAP3, MRPL48, REP15, BMPR1B, SGPP2, ARHGEF26,
CHTOP, CRIPT, ZNF678, ZNF358, RSL24D1, BET1, RIMBP2, CD53, PDHA2, SCN3A, F2RL2, PTP4A1, FGFBP2, OR11G2, MDFIC2, PRRG1, ALG1L2, CACNA1E, EXOC4, CEP44, LPAR4, PPIAL4E, HIKESHI, CER1, CD207,
ZNF821, SSTR2, HNRNPA3, HMGN2, CEL, MMP1, FLAD1, BCL6, OLFML3, DKC1, ADGRB3, CAPNS2, EP300, ZBTB10, NCBP1, TSTD2, PIGL, CD300LD, SCUBE2, OR52H1, SLC1A4, RBM7, HHLA1, SCN1A, KLHL3,
OR52B2, AIFM2, LACTBL1, DNAJB14, OR5D14, ZNF175, EMC7, PGBD4, OR5L1, CDC14A, UBR4, AFF1, GPR85, RTL9, IFNA1, MAB21L2, FERMT2, LDB2, CHD7, UGT3A2, ASB14, LSM3, SOX4, IL20RB, H2BC18,
URB1, CTLA4, GALNT18, GJA10, RPL29, NKTR, LDLRAP1, KIR3DL3, XPNPEP2, GDF3, OR52D1, EIF4A2, OR51Q1, SSX4, OR2C3, ASAH2, C2CD4A, CENPF, GPRIN1, CSTPP1, BCO1, TECTA, CDH17, GRAP, HOXB8,
GPSM2, PLSCR5, LEMD3, GJA8, SPANXA2, RLF, VEGFD, MRNIP, CLEC3B, CCDC86, SLC10A6, SURF6, RGS21, SUN2, CYP4Z1, TDRD6, NADSYN1, DHCR7, AGR3, ZNF79, HTR4, CDC27, UQCC4, DYDC2, OR2AE1,
ZGRF1, SCPEP1, DDI2, TSLP, VAMP4, ARSL, SERPINE3, OR4C45, GFRAL, NFYC, SPACA7, RBAK-RBAKDN, AGMO, OR2J3, OR4F15, EVA1A, HADHB, OR4K3, TM4SF4, RAB43, CNTF, BTN3A3, TPGS1, SHBG, GPX6,
IBSP, RSKR, GATA6, OR5AK2, AP3S1, CDRT4, RNF34, PHOX2A, PRDX5, SPACA3, HCAR3, KRTAP4-9, GOSR2, ABT1, UNC13B, BCL11A, PCDHGA5, OR4C5, REM2, LYG2, PKN1, CXCL10, CLNS1A, CDC42SE2, SLN,
CAMSAP2, PGK2, FNDC7, TINAGL1, LDLR, FUT4, MAP7D3, B4GALT3, SERPINC1, ZNF415, ERGIC1, CC2D2B, GPR34, ZNF395, SPRR1A, DYTN, CCNH, CAPZA3, TIGD4, TOP6BL, ZNF225, MAT2B, KNL1, CD40LG, KCNJ6,
CD1E, RNF169, CALN1, CLEC4G, MSRB2, SLC9C2, CLCA2, PHC3, DLC1, SCAF1, ZNF419, FAU, ANKRD34C, PAX3, CRTAM, AZIN2, CT83, DSCAM, MRPL37, CSAG2, ZNF765, SERPINB13, MGAM2, MUSK, ZNF397,
OR5AC2, LNP1, TOMM70, NEBL, APBB2, FAM162A, RPS4Y2, OR52K1, TOPBP1, NUP88, ARID3C, AZIN1, OR2AG1, PLEKHG1, RPL21, LIN7C, ORM1, RBM8A, MOB4, NUDT21, FAM229B, PTER, FCRL4, CCDC169-SOHLH2, FA2H,
TAAR6, LRRN3, IL36G, PPP2CB, TMPRSS7, OR4M2B, RSPH10B2, ZNF217, RIPK2, SLCO6A1, ADGRG1, CHST10, PRL, GRAMD1B, UTP14A, SP140L, FAAH2, TGFBR1, PLEKHO1, SLCO1C1, WAC, RNASE9, NAB1, SYTL5, NUP107,
R3HCC1, OR4C3, SNRPA, RAMP2, METAP1, CCL4L2, CCL4, KIF3B, SPMIP7, DIP2B, TAAR9, CFH, MMGT1, SLC9A7, NPIPB6, NEXN, LIPK, TMPRSS11F, PLCL2, SRSF4, INO80D, LRAT, MSI2, ARL4A, CEP83,
PREX2, THG1L, THAP9, DPP9, USF1, NPY1R, OR4F6, LRRC66, CETN1, PCDHGB4, OR51A4, TEX12, DCK, DEFB107B, FOXP1, ARMC9, GBP6, IPO8, GLYAT, RYBP, SERPINA2, ERCC4, TRIM26, KRT222, WFDC11,
RTP1, DNAH9, MMS22L, MARCKS, APOD, GIMAP2, RAD51AP2, DNPEP, OR7A17, TBP, BPIFB1, ZNF827, PRCP, LGALS7B, MTFR1L, HLA-DPA1, KAT14, OBI1, F9, MRGPRF, ANKRD44, TATDN1, PRKDC, MCM4, ITFG2,
SF3B4, LCE1C, FASLG, GULP1, C5AR1, E2F3, OR5B12, RPL39L, FOLR2, FNBP4, FGA, SCGB1D2, KCNJ2, SYT1, MINDY3, CD36, HLA-DOB, IL17D, PLD2, OR12D1, PCSK1, DYRK3, HOXD12, CREB3L2, AKR1D1,
GRAP2, H2BW1, RHNO1, MYH1, OR6C68, ECM2, GUF1, P2RY14, MYO15B, GARNL3, UBASH3A, ELMO2, ARHGEF33, KRTAP9-6, NACA2, SESN2, RLN2, PIK3CA, MS4A15, ATP5PB, POLR3H, SUGCT, MPLKIP, GCSAML, UBXN10,
CDC42EP1, TP53I3, PILRA, FCRLB, OR52B4, MCM8, KRTAP10-11, NPVF, HSPA6, FGFRL1, RPP25L, KRTAP25-1, OR9Q1, KRTAP1-5, TAS2R8, PDZK1, ACE2, ASIC3, FCRL1, PALS1, PSMB6, CLCNKA, OR10V1, NNT, SLC22A9,
PDE1A, KRTAP13-3, MDC1, MTIF2, SGCG, KMO, THAP6, CDA, HMCN1, USP47, OR9H1, ETFRF1, F8, ASDURF, RAP1A, ZNF35, GPR141, MYH2, MORF4L2, INPP4A, NCOA7, LOC102724023, CYP2E1, NFAT5, CDH4,
BBS10, COG7, SLC39A9, LSM11, CDH24, COG2, EEF1E1, CFAP126, MSS51, IFNA7, FOXR2, SPATA9, MRPL13, COX4I1, CFHR3, RCHY1, FOXL1, DOCK1, MAST4, GYPC, HOXA6, SINHCAF, NDUFB4, FN1, IL12B,
CCDC184, ZMAT3, CBR1, FANCM, MAGEC1, RPL23, SLC7A13, MOV10L1, TMOD3, HLA-E, EREG, SPATA17, DDC, OR6C3, SYNJ1, MAPRE2, DSG4, TGIF2LX, TXNRD1, VN1R2, WDFY2, ZWINT, TTC29, MBD3L4, ECT2,
TMPRSS11B, UGT1A5, PSMB1, LRP10, CRABP1, GPATCH2, DCAF12, GNA14, COQ8A, GPR101, BRPF3, SP4, OR5L2, VSTM4, HIGD1C, AMY2B, PLN, FBL, CDH26, SPATA31D4, SPATA31D3, AQP8, EPYC, PTN, SYNPR,
OR14J1, KCNMB3, ATPAF2, DOK1, NPSR1, TSNAX, FTSJ1, G2E3, SENP7, DBF4, SULF2, TGFB2, CIROZ, ING3, MPHOSPH10, MCEE, SECISBP2L, DOK5, NACA, GTPBP1, MMP25, NFXL1, OR52N1, ADGRF1, LAMA4,
SMR3B, ESD, MEF2C, NXPE3, RPL30, MTUS2, KLHDC1, FIBIN, LRRC3B, CDHR3, ATXN7L1, SSX7, PRKG2, CSP2, MTRFR, RASSF2, CHLSN, GMNN, CLEC4A, NOVA1, WWTR1, LMNTD1, TUBA8, AOC2, CYP4V2,
SCG2, P2RY8, E2F2, SRP19, PLA2G4A, UBE2W, SGPL1, ADIPOQ, TUSC3, NPIPB13, POLR3C, RNF115, LILRA6, TMA16, XPO7, OR13D1, ZNF764, PYROXD2, PEX5L, FIGN, PGAM5, FYB1, RIPOR2, MRPS33, NCDN,
LPCAT3, RFTN2, RLIM, ETS1, TVP23C-CDRT4, KRTAP4-6, POLR3GL, ANKRD34A, ANKRD18A, GCG, PTPRF, KRTAP11-1, MYOM1, B3GLCT, PRUNE2, FAM47B, FZD1, DLGAP2, ANTXR2, SATL1, ZNF711, SERP2, ARHGAP18, B3GNT5, RAB33B,
DUS1L, DCLRE1B, ARPP21, TRPM3, KLHL10, METTL17, ZNF541, NTNG2, OR2M7, CEP152, MTERF1, NIPSNAP3A, ARHGEF1, SGK3, LURAP1L, BNIP5, TDRKH, CCL7, FUCA2, FBXO45, PCDHA8, COPB1, RMP64, FAHD2B, DDX23,
ARHGEF7, NSF, BCAP29, AASDHPPT, GPR88, FHIP1A, HPCAL1, SLC31A1, PHF20, CDC25C, HLA-DRB3, GPA33, OR9G9, NXF2B, CTAGE8, BCL2A1, MPEG1, RPA3, C3AR1, PPARG, CLRN3, OR7D2, CCM2, REPS2, ANKRD36,
IGIP, RASGRP3, CDCP2, DTWD1, FAM227B, ZNF155, COL17A1, ZNF525, CHD8, CAMK2B, PCTP, HJV, CMTM8, H2AL3, DYNLT5, OR9A4, ZNF705G, GFY, CPSF6, NRK, CPB1, ACAP2, CD68, DRC8, SERPINB11,
SCN8A, IGSF1, CEACAM21, MTNAP1, MAN2C1, TP53, KRTAP10-7, CSGALNACT2, IFNA4, IFNA10, GABPB1, PLAAT2, EFR3A, ZNF562, FAM13B, OR51L1, MARK2, WDR25, JMJD4, PAPOLA, PCM1, PCDHA12, TENT4A, RTCB, PIGT,
PPFIA4, OR10G6, BCS1L, SPINDOC, CPB2, PPP6R3, CLDN23, OPTC, TMEM233, LEKR1, EYA4, KCTD2, ERLN, GNE, PIGF, COX7A2, OR5T2, STAMBPL1, KRTAP19-7, PCDHGA6, MSX1, GDF6, XCL2, NUSAP1, MBD3L5,
GRK6, NEK3, OR14A16, NSG1, KIRREL3, ACHE, TAOK2, DSE, CD276, COA6, PABPC4, TMEM9B, TMEM71, SSRP1, TAX1BP1, PGPEP1, GPR12, ZC3H13, PNKD, BLK, PDE8A, COL1A2, KRABD4, SMIM26, TLL1,
ZFP64, TATDN3, GCNT7, GLYATL1, OMG, FASTKD5, PRP4K, HEY2, DPP10, ZSWIM4, PCDHGA12, PRSS37, ABCC3, POLR1A, CFAP107, RGMB, CBY2, UTP18, SLC25A2, PHLDB1, MRPL40, MMAB, RETNLB, PRPF8, NRIP2,
TMEM106B, ZNF30, CDKN2D, FUBP3, S100G, DNAI7, SPRR2E, EIF2S3, PRKD2, OR4D11, CAMK4, GSTK1, ARMCX1, TARP, TPI1, TMEM278, LYPD4, DMRTC2, SRPX2, PTMA, EPHA3, COLEC12, NR1H3, ADAM28, ASB12,
RGS20, CDKL3, GRM3, FMNL3, BMPR1A, NAV3, METAP2, NXPE4, TRIOBP, IL2, ASCL3, CNOT6, CYP3A4, OR2T10, SLC29A1, PHOX2B, SSC4D, FAM107B, CAV1, ATF4, EPRS1, VCAN, SPAAR, CEP192, CASQ2,
ATL1, HERC3, KIAA0408, CCNJL, ADAMTS3, MACC1, MEP1B, TGIF2, TRERF1, GNAT3, EBAG9, FAM24A, ANGPT1, S100A13, TAS2R4, HMGN4, CUL1, CENPK, PPWD1, OMD, PTRH2, RIMKLB, TP63, GPR15, VTN,
GHRL, WDR3, DEFB127, SCYGR10, INTS6, PMEL, NR5A2, OR5AN1, TM9SF2, OR10H5, ACTR2, FUT9, CASP4, IGSF6, CNGA2, UQCR11, SLU7, VAV1, CFC1, USP7, PHF8, H3-3B, GPANK1, SETD1B, FAM3C,
CENPN, PLEKHG2, S100A2, SLC25A28, HS3ST3B1, H2AC14, BCCIP, RXRB, CCDC163, PLPPR3, EFCAB5, CASP3, CPA2, LRTM1, AAK1, ZNF253, LRRC14B, SAFB, KIF5C, LRRC1, SLC61A1, MRPL10, LRRC46, GPHN, PPT1,
PUM1, BCL2L2-PABPN1, KIF14, SIRT5, C1QBP, SIRT4, OTOP3, RBIS, WDR75, CYTH4, ZNF816-ZNF321P, ZNF816, C1QTNF1, ERLIN2, DYNAP, ATP2B4, PECR, RTTN, OR5M11, RCSD1, OTUD5, ENKUR, KIF19, USP54, PIGBOS1,
PRDM9, MBNL2, ECI2, SHLD2, COLGALT1, GUCY1A1, IFITM1, DPPA3, PGAP1, PCDHB2, RETN, VIT, UTP20, WNT16, SPATA6L, RGS8, TMED7, S1PR1, ZNG1C, TAF13, UGT1A4, ERCC2, MGARP, EXOSC9, PTH2R,
TUBG2, PYHIN1, SEC14L2, SLC19A1, OR10P1, PIGO, SLC4A5, CCNC, CTSO, ZNF717, CIMAP1D, TTC9B, SLC26A5, SFTPA2, SUPT20HL1, STOML3, ZC2HC1A, CDC73, SNRNP27, FBXL22, CSNK1G3, ARHGEF6, TAF1C, DUSP28, LPL,
CDK2, TRIM6-TRIM34, LAIR2, URI1, MBD3L2, RBM44, ZC2HC1B, VGLL1, ZNF880, MARVELD2, JCHAIN, VGF, SLC36A3, PPP1R13L, CADPS2, TMEM178A, COLQ, DMGDH, CYLD, WDHD1, SLC25A46, ARHGAP28, SETD7, LACC1, OR2A1,
MRAS, NEDD8, NEDD8-MDP1, GMPR2, TAB2, ZNF98, WDR35, CEP128, SKIC8, PTGER4, DDX42, PRR23D2, OR51F1, PRPF3, BCKDHB, KCNMB1, AIMP1, NRG2, ZNF560, CNGA3, TMEM212, SLC17A8, UBE2Z, CARD16, FOXO4,
NUDT4B, CPNE2, CDH8, PCSK5, IL1RAPL2, UGT1A9, MAPKAPK2, PIK3IP1, RNF41, ZFYVE27, ZFP1, MARVELD1, OR52N5, ITGA9, BCL2L2, ACBD3, GASK1B, NR2C2AP, PCSK9, ADAMTS19, USP32, SUN3, THEM4, ZCWPW2, CAPN10,
SFI1, ICE1, RNF167, OR2T33, CLIC2, FGF12, UQCRC2, PDXDC1, PRR23E, FDX2, TXNDC9, TLK1, NELL2, RGS16, SLC9B2, H3-3A, HLA-DQA2, GKAP1, CYP4A22, SPATA31D1, VWA8, EDN1, RNF103-CHMP3, MBTPS2, SGMS2,
TRMT112, SPAM1, H2BC9, LCE3C, SEPTIN14, TTC39C, TFF1, EYS, SPACDR, CCDC62, SRD5A1, NSUN2, TBXAS1, KLF9, AUH, TRAPPC3L, HCAR2, VTA1, PLPPR4, TPSAB1, OR1M1, SPACA5, PSMD7, KBTBD4, PAN3,
UBE3D, PAGE2, PAGE2B, DTYMK, APOA2, BLZF1, SLC52A1, SLC2A12, MPV17L2, FAM25G, PSMB2, PTPRT, CHD9, SPINK1, CXCL5, CDK8, ITGA2, OR1N1, FAM110B, GLTP, ZMAT4, TXNDC16, MON2, HNRNPA0, LGALS16,
ATP6V1G3, ZNF547, IL17B, TGM4, NR1D2, GJD3, ANKRD49, MRE11, FPGT-TNNI3K, MOG, TNFRSF21, CYP7B1, MEIOB, MSANTD5, SPATA31C1, MTERF2, KLKB1, N4BP2L1, TAAR8, XRCC5, DUT, CCSER1, MYOG, TXLNB, CALHM6,
ERH, ALDH3A2, OR10A5, STXBP6, MLF2, PLXDC2, OR56A4, PLEKHA3, OR2G6, KLHL6, CD44, SKIC2, SPATA31E1, TAS2R9, PFKM, LALBA, CFAP36, LARP7, LGI4, SLCO2B1, CSF1, BRIX1, TYMS, GLG1, APPL2,
NPBWR1, RFX3, TMEM9, TPBGL, PCDHGA9, DAB2IP, SLC35A1, ABCB8, RBL1, TMEM207, SCYGR5, LYG1, POLR2M, CD1C, GOLGA6L7, ZNF518A, AK9, DNAJC5G, PFDN4, DEFB125, ARHGEF9, CLPSL1, EEF1AKMT4-ECE2, RINL, GOLGA6L6,
GOLGA6L1, GOLGA6L24, GOLGA6L26, RTL1, BID, DCAF11, DNAAF4, RBM23, QRSL1, GOLT1A, TMLHE, NDUFB8, KIF20B, TRIP12, DDX18, APOBEC3F, EIF3A, SYT4, ERVW-1, TUBB8, CNOT4, TBC1D22A, FOSL2, P3H2, TSSK2,
MRPL54, SLC39A6, CLIP4, KDM3B, APOE, PCID2, H2AC19, IMP4, VMA22, KDM2B, STIMATE-MUSTN1, SPATA31A6, SPIN3, MARCHF5, RTN4IP1, KRTAP6-2, GOT2, TMEM209, CMKLR2, MYRIP, CKMT1A, CKMT1B, VPS33A, SPMIP2, FAM222B,
TACR1, DUSP6, MRPL49, ZBTB40, CILK1, GPN2, ATP13A5, DHX38, DOHH, CCDC148, PKP4, OR51B2, F11R, HEATR1, NCKAP5, CASP1, DNM2, LIF, RP1L1, HAUS4, CACNA1C, OR4K13, CD226, ECT2L, DCPS,
GJA5, IDH3A, CCDC182, ALG9, PRND, RFWD3, EXOSC4, ZNF773, JPT1, FRMD4A, PRDM8, SARS1, ANKH, GXYLT2, DENND4C, CDKN1B, SMG7, LRRC55, KCTD16, YIPF5, AK8, ZCCHC3, VRK1, KRTAP4-1, NLN,
ELOA, PYDC2, PCED1A, ARHGAP32, PRDX3, MAP1LC3A, RC3H2, HASPIN, OR5M9, TMSB10, FERD3L, WRAP53, VANGL2, WDR11, ATAD5, FJX1, ZFP3, OPRM1, ITGB5, PLCZ1, TBK1, ACSL4, PIGW, CHCHD5, BTN2A1,
RTF2, GAS2L2, INO80C, FBXO38, RTL8C, EIF3D, TCEAL2, SPATA24, PSMD2, TAFA1, MCM3, ARL15, ATF3, FGF23, PANX1, PXYLP1, NPS, FAM90A23, FAM90A12, FGL1, EPX, EGR4, CCDC181, LANCL3, RNASEL,
NIFK, MLST8, SND1, CFAP161, EIF2S2, WFDC9, GPR21, COPS6, GABRG1, CBLL1, SCPPPQ1, FADD, PCDHGA1, POLA1, PCDH15, IFI44, OR2D2, RNF146, ASB5, OR2J2, PGM1, PIWIL4, ZSCAN16, DMBT1, DNAJC30,
BUD23, SDC2, IFNW1, PRKRIP1, PTGR1, IL6ST, RPTOR, EIF5AL1, ARHGEF10, SLC30A10, CCT4, COMMD1, GTF3C3, CATSPER2, CPZ, CD99, OGFOD1, STEEP1, ORM2, RPS19, ZNF417, ID1, ABI2, DMAC1, SLC38A2,
PEX12, NFYA, ADAMTS6, ZNF625, ALDH3B2, NPY, TAF11L2, ISCA2, CELA2A, COL22A1, ZBED1, DHRSX, NBPF20, NBPF15, DHX29, MTREX, SMYD5, OR5V1, ZNF841, ZNF432, RNF150, TMEM276-ZFTRAF1, PSMD1, SLC39A2, BICRAL,
TJAP1, PBLD, SH2D3C, BTN3A1, SPNS1, BTBD10, CCDC70, PCDHB12, NUP62CL, DNAAF6, POLR2J3, HSD17B13, KMT2D, GC, ARL13A, PTHLH, IFIH1, TMEM245, LAMP5, PDZD9, FAM240B, OR52K2, SMIM30, GPATCH3, EQTN,
CCDC13, OR5B2, OR7G3, ZNF705A, APPBP2, MSR1, DHX58, USP51, OSBPL2, TAS2R30, FGF7, NIPSNAP3B, NFASC, ZNF529, CLEC4E, CHST6, NPL, DTX3, CCDC33, NDUFB9, MEIS1, CD84, OR2L8, BMP10, DCUN1D1,
CS, TEK, DNAH12, SMARCA2, TRIM32, SNX30, ASB18, METTL1, CATSPERE, AADACL2, MAB21L3, RIGI, TMEM25, AMELX, GLT1D1, TRIM42, CELA1, OR2F2, TUBB6, OR10K2, ZDHHC2, CLEC2A, NDUFA2, GSX2, OST4,
KCNAB2, FAM90A17, FAM90A16, FAM90A9, FAM90A8, FAM90A18, FAM90A3, ANKRD26, COL24A1, CBLN2, ATP6AP2, SP100, TSPAN19, LRRIQ1, WDR17, KRTAP8-1, POLR2F, WIF1, PLA2G1B, SLC9C1, KAZN, IGFL3, ZC3H14, PCDHB9, SRPK1,
CDC5L, RNF20, PGAP4, WDR74, ACSL5, KCTD18, CCDC61, DMRTA1, NPIPA5, ZNF366, GSPT2, AWAT1, NUFIP1, GPALPP1, GM2A, TRIM68, RIC1, ETS2, ANKEF1, NAGLU, PTX3, TMEM192, MINDY4B, CHRFAM7A, TNN,
CTR9, HEPACAM, STX3, TANC1, RFX5, SLC66A3, ROS1, SLC40A1, PPP3R1, JARID2, AMOTL2, MC2R, STARD6, TRMT9B, OR2AG2, MTBP, NTRK1, NDUFV2, CYB5R5, ZSWIM8, ZDHHC13, SEL1L, MDP1, TMEM185A, PDGFRL,
IGFL1, BDH1, STARD3NL, BTLA, PRKACB, YTHDF3, LRP12, CD5, ANXA5, NAALAD2, HSPA13, CTNNB1, CCDC7, GPR143, MPIG6B, HSPA1B, ZNF705B, OR4Q3, GBP7, UCK2, TMCO1, SDR16C5, MKLN1, NR4A2, OR7G1,
STAB2, DNAH2, EFHC1, MRTFB, APEX1, IVNS1ABP, SMIM11, PRMT8, GNAS, KDSR, MAP2K5-DT, KRT1, OR10G8, OR5K3, MYL12A, SNX12, GRK3, LGALS9C, MMP10, ACP3, CCDC112, NUP54, ODAM, SLC18A1, ZNF566,
IFNK, P4HA1, FBXW10B, GLMN, ROPN1L, SELE, LY6K, GPM6A, CCDC172, COL2A1, RAB23, LRRC4C, SLC4A4, UCHL1, CYP4F3, MACF1, NME9, VANGL1, GCNT1, DPH6, SLX4IP, PPP2R3C, ECSCR, SEZ6L, GCC2,
MXI1, CCL2, OR12D3, YTHDF1, S100A8, HOXD8, OR1L4, LYRM7, MSH4, DBR1, LSM6, AXDND1, SLTM, FCAMR, SETDB1, TIAM2, ANKRD55, ZNF774, FOXC2, STX7, CRB1, USP29, OTX1, SLC6A14

Gene list: NFATC4
nuclear factor of activated T-cells, cytoplasmic, calcineurin-dependent 4. This gene encodes a member of the nuclear factor of activated T cells (NFAT) protein family. The encoded protein is part of a DNA-binding transcription complex. This complex consists of at least two components: a preexisting cytosolic component that translocates to the nucleus upon T cell receptor stimulation and an inducible nuclear component. NFAT proteins are activated by the calmodulin-dependent phosphatase, calcineurin. The encoded protein plays a role in the inducible expression of cytokine genes in T cells, especially in the induction of interleukin-2 and interleukin-4. Alternative splicing results in multiple transcript variants. [provided by RefSeq, Jan 2014] (NCBI Entrez Gene Database, 4776)
Link: https://ncbi.nlm.nih.gov/gene/4776
